Organism: Homo sapiens
Source: DisGeNET, all sources
Class: Disease or Syndrome

Score 0.1 to 0.3 (11):
HLA-A, HLA-C, HLA-DPB1, HLA-DRB1, IFNG, IL6, IL10, PECAM1, SCT, TNF, RBM45

Score below 0.1, mostly text-mined (283):
CSF3, GEM, KIR3DL1, NOD2, PPP1R2C, CCR7, TGFB1, TLR4, MIR155, IL22, CD28, CCR5, CTLA4, IL1B, IL2, IL18, KIR2DL1, STAT3, MIR146A, IL1A, IL1RN, IL17A, MTHFR, PI3, UGT2B17,
FOXP3, AHR, AREG, CD19, CRP, HLA-B, ICAM1, IL2RA, IL4, IL9, ISG20, ITGA2, KIR2DS4, TNFRSF1A, VDR, HPSE, NRM, CD274, IL23R, TIGIT, LINC01193, MICA, ABO, ALB, C3,
CASP1, CHI3L1, CSF2, ATN1, S1PR1, EGF, GJB2, NR3C1, GZMB, HLA-DRB3, HLA-E, HSPA1L, IFNA1, IFNA13, IL7R, CXCL8, IL10RB, JAK2, MBL2, SERPINE1, REG3A, CCL5, SELL, ST2, TRBV20OR9-2,
THBD, MSC, CD83, FST, ARHGAP45, TLR9, CLEC7A, ITFG1, NLRP3, MIR34A, MIR377, MIR423, KIR2DS2, ACACA, ANGPT1, ANGPT2, APC, ATM, BCHE, BCL6, BMI1, BPI, C3AR1, C5AR1, VPS51,
CAV1, CD14, TNFRSF8, CD34, CD38, CD40, CD52, CYLD, DHX15, DEFA5, DHFR, NQO1, EGFR, FANCD2, FANCB, FLT3, FLT4, FUT1, FUT2, GABPA, GAS6, CXCR3, UTS2R, HGF, HIF1A,
HLA-DPA1, HLA-DQB1, HLA-G, HMGB1, HMOX1, HSPA1B, HSPA4, IL4R, IL7, IMPDH1, IDO1, CXCL10, INPP5D, INSR, ITGA2B, ITGB1, ITGB7, KIR2DS1, KIR3DL2, KIR3DS1, KRT15, LAMC2, RPSA, LTA, SMAD3,
CXCL9, KMT2A, MPO, MSD, MYD88, NCAM1, NDUFS3, NFE2L2, NFKB1, OAT, P2RX1, P2RX3, P2RX4, P2RX5, P2RX7, P2RY1, P2RY2, PAFAH1B1, PC, PLG, SERPINF2, MAPK1, PSG1, PSMD7, PTAFR,
PTX3, SLC19A1, SMPD1, AURKA, STK11, MAP3K7, TAPBP, TBCE, TLR1, TLR5, TNFRSF1B, TP53, HSP90B1, HSP90B2P, TYMS, UTY, VCAM1, VEGFA, VIM, VWF, CDR3, MADCAM1, TP63, MBTPS1, TNFSF14,
TNFRSF14, IL18RAP, ARHGEF7, P2RX6, ARHGEF2, IL32, IL27RA, BMS1, PUM3, TSHZ1, RABEPK, LANCL1, TLR6, KAT5, CXCL13, TNFSF13B, MASP2, HCST, EBNA1BP2, NLGN4Y, KLRK1, P2RX2, SIRT1, DAAM2, SMUG1,
IL17RA, QPCT, TNFAIP8, PTPN22, FBXO3, B3GAT1, TRBV27, MBL3P, ASCC1, TLR7, SLC25A37, SUFU, TRPM7, VNN3P, CRAMP1, TNMD, VSIR, VTCN1, METTL8, CD276, TLR10, IL17RC, IL33, GLCCI1, DBA2,
FCRL3, DOCK11, TIPRL, ARMH1, NDUFS7, MIR100, MIR150, MIR15A, MIR18A, MIR181A2, MIR19A, MIR19B1, MIR20A, MIR214, MIR26B, MIR29A, MIR30A, MIR30B, MIR93, MIR326, MIR374A, MIR451A, MIR503, MIR411, MIR625,
MIR671, MFT2, KLRC4-KLRK1, COMMD3-BMI1, P2RX5-TAX1BP3, LINC02605, H3P28, H3P40

Disease: Acute GVH disease
UMLS: C0856825
